abnormal postnatal subventricular zone morphology
Mus musculus, Mouse Genome Informatics, Mammalian Phenotype annotations of single-gene genotypes

any structural anomaly of the mitotically active layer of cells surrounding the brain ventricles in the adult that consists of migrating neuroblasts, astrocytes and transitory amplifying progenitor cells

Identifier: MP:0004275
Synonyms: abnormal adult SVZ; abnormal SEZ morphology
Parent terms: is a abnormal brain morphology
Child terms with annotated genes: abnormal olfactory bulb subventricular zone morphology (1)

Genes whose perturbation gives this phenotype (23):
- Reln (reelin): Reln<rl-Orl>/Reln<rl-Orl> PMID:17494763
- Mcm2 (minichromosome maintenance complex component 2): Mcm2<tm1(cre/ERT2)Scpr>/Mcm2<tm1(cre/ERT2)Scpr> PMID:17717065
- Fzr1 (fizzy and cell division cycle 20 related 1): Fzr1<tm1.1Mama>/Fzr1<+> PMID:18552834
- Lgals1 (lectin, galactose binding, soluble 1): Lgals1<tm1Rob>/Lgals1<tm1Rob> PMID:16636291
- Vax1 (ventral anterior homeobox 1): Vax1<tm1Grl>/Vax1<tm1Grl> PMID:15590934
- Rab23 (RAB23, member RAS oncogene family): Rab23<opb>/Rab23<opb> PMID:7720556
- Cckar (cholecystokinin A receptor): Cckar<tm1Kpn>/Cckar<tm1Kpn> PMID:18305161
- Mir582 (microRNA 582): Mir582<em1Minz>/Mir582<em1Minz> PMID:35685988
- Zbtb18 (zinc finger and BTB domain containing 18): Zbtb18<tm1Haok>/Zbtb18<tm1Haok> PMID:19409883
- Arx (aristaless related homeobox): Arx<tm2Kki>/Y PMID:19605412
- Dab1 (disabled 1): Dab1<tm2Cpr>/Dab1<tm2Cpr> PMID:17494763; Dab1<tm1Cpr>/Dab1<tm1Cpr> PMID:17494763
- Htt (huntingtin): Htt<tm7Mem>/Htt<tm7Mem> PMID:9398841
- Ncam1 (neural cell adhesion molecule 1): Ncam1<tm1Klc>/Ncam1<tm1Klc> PMID:9482932
- Pax6 (paired box 6): Pax6<3Neu>/Pax6<+> PMID:19474196
- Ccdc39 (coiled-coil domain containing 39): Ccdc39<prh>/Ccdc39<prh> PMID:29317443
- Cln3 (CLN3 lysosomal/endosomal transmembrane protein, battenin): Cln3<tm1.1Mem>/Cln3<tm1.1Mem> PMID:12374761
- Lrp8 (low density lipoprotein receptor-related protein 8, apolipoprotein e receptor): Lrp8<tm1Her>/Lrp8<tm1Her> PMID:17494763
- Dlg5 (discs large MAGUK scaffold protein 5): Dlg5<tm1Vv>/Dlg5<tm1Vv> PMID:17765678
- Npy2r (neuropeptide Y receptor Y2): Npy2r<tm1.1Hhz>/Npy2r<tm1.1Hhz> PMID:18305161
- Npy1r (neuropeptide Y receptor Y1): Npy1r<tm1.1Wpg>/Npy1r<tm1.1Wpg> PMID:18305161
- Foxj1 (forkhead box J1): Foxj1<tm1Slb>/Foxj1<tm1Slb> PMID:19906869
- Shh (sonic hedgehog signaling molecule): Shh<tm1.1Rseg>/Shh<tm1.1Rseg> PMID:19287388
- Rbl1 (RB transcriptional corepressor like 1): Rbl1<tm1Mru>/Rbl1<tm1Mru> PMID:15353549

Further genes annotated to more specific terms (1):
- Ccdc88a (coiled coil domain containing 88A)
